Compounds and their targets, Probes & Drugs
Organism: Homo sapiens

PD190566: SCN9A (biochemical pActivity 6.89)
PD190682: SCN9A (biochemical pActivity 6.89)
PD190803: SCN9A (biochemical pActivity 6.89)
PD190804: SCN9A (biochemical pActivity 6.89)
PD190805: SCN9A (biochemical pActivity 6.89)
PD190939: SCN9A (biochemical pActivity 6.89)
PD191073: SCN9A (biochemical pActivity 6.89)
PD191074: SCN9A (biochemical pActivity 6.89)
PD191204: SCN9A (biochemical pActivity 6.89)
PD189683: SCN9A (biochemical pActivity 6.89); SCN5A (biochemical pActivity 4.62)
PD189230: SCN9A (biochemical pActivity 6.89; cellular pActivity 6.89)
PD190269: SCN9A (biochemical pActivity 6.89; cellular pActivity 6.89)
PD189031: SCN9A (biochemical pActivity 6.89; cellular pActivity 6.89); SCN10A (biochemical pActivity 6.64; cellular pActivity 6.64)
PD189840: SCN9A (biochemical pActivity 6.8; cellular pActivity 6.78)
PD192075: SCN9A (biochemical pActivity 6.8; cellular pActivity 6.8)
PD192282: SCN9A (biochemical pActivity 6.8; cellular pActivity 6.8)
PD189045: SCN9A (biochemical pActivity 6.8; cellular pActivity 6.8); SCN10A (biochemical pActivity 6.06; cellular pActivity 6.06)
PD190217: SCN9A (biochemical pActivity 6.8; cellular pActivity 6.8); SCN5A (biochemical pActivity 5.92; cellular pActivity 5.92); KCNH2 (cellular pActivity 5.28)
PD191575: SCN9A (biochemical pActivity 6.8; cellular pActivity 7.55)
PD189617: SCN9A (biochemical pActivity 6.9)
PD192043: SCN9A (biochemical pActivity 6.9); SCN5A (biochemical pActivity 6.15; cellular pActivity 6.15)
PD189607: SCN9A (biochemical pActivity 6.91; cellular pActivity 6.91); CYP3A4 (biochemical pActivity 6.01)
PD190573: SCN9A (biochemical pActivity 6.92)
PD190669: SCN9A (biochemical pActivity 6.92)
PD190810: SCN9A (biochemical pActivity 6.92)
PD190949: SCN9A (biochemical pActivity 6.92)
PD191208: SCN9A (biochemical pActivity 6.92)
PD191209: SCN9A (biochemical pActivity 6.92)
PD191210: SCN9A (biochemical pActivity 6.92)
PD191316: SCN9A (biochemical pActivity 6.92)
PD191317: SCN9A (biochemical pActivity 6.92)
PD191319: SCN9A (biochemical pActivity 6.92)
PD191425: SCN9A (biochemical pActivity 6.92)
PD190355: SCN9A (biochemical pActivity 6.92); KCNH2 (biochemical pActivity 5.96)
PD192035: SCN9A (biochemical pActivity 6.92); SCN5A (biochemical pActivity 6.27; cellular pActivity 6.27)
PD190420: SCN9A (biochemical pActivity 6.92; cellular pActivity 6.88)
PD189025: SCN9A (biochemical pActivity 6.92; cellular pActivity 6.92)
PD189752: SCN9A (biochemical pActivity 6.92; cellular pActivity 6.92)
PD190908: SCN9A (biochemical pActivity 6.92; cellular pActivity 6.92)
PD191863: SCN9A (biochemical pActivity 6.92; cellular pActivity 6.92)
